# Short-Rib Thoracic Dysplasia 21 without Polydactyly

Organism: Homo sapiens
Source: Rat Genome Database disease ontology annotations
Evidence codes: IAGP association of genotype and phenotype

Characterized by rhizomelic limb shortening with bowing of long bones and metaphyseal abnormalities, narrow chest with short broad ribs, and trident pelvis. Caused by homozygous or compound heterozygous mutation in the KIAA0753 gene on chromosome 17p13. (OMIM)

Genes annotated directly (1):
- KIAA0753 (KIAA0753): IAGP from ClinVar; IAGP from OMIM; IAGP from ClinVar PMID:25741868

Identifier: DOID:9008070
Synonyms: SRTD21
Parent terms: is a asphyxiating thoracic dystrophy
